Organism: Homo sapiens
Source: miEAA, miRTarBase mature

microRNAs (5):
hsa-miR-204-3p, hsa-miR-4314, hsa-miR-4646-5p, hsa-miR-627-3p, hsa-miR-7110-3p

microRNA set: ZBTB12
